Tricuspid Atresia
Homo sapiens, DisGeNET, all sources

UMLS: C0243002
Class: Congenital Abnormality

Score 0.1 to 0.3 (11):
- ZFPM2 (zinc finger protein, FOG family member 2)
- ARVCF (ARVCF delta catenin family member)
- COMT (catechol-O-methyltransferase)
- GP1BB (glycoprotein Ib platelet subunit beta)
- PLD1 (phospholipase D1)
- RREB1 (ras responsive element binding protein 1)
- TBX1 (T-box transcription factor 1)
- HIRA (histone cell cycle regulator)
- UFD1 (ubiquitin recognition factor in ER associated degradation 1)
- SEC24C (SEC24 homolog C, COPII component)
- JMJD1C (jumonji domain containing 1C)

Score below 0.1, mostly text-mined (7):
- JAG1 (jagged canonical Notch ligand 1)
- IL6 (interleukin 6)
- LIF (LIF interleukin 6 family cytokine)
- NFATC1 (nuclear factor of activated T cells 1)
- RASA1 (RAS p21 protein activator 1)
- TBX5 (T-box transcription factor 5)
- HEY2 (hes related family bHLH transcription factor with YRPW motif 2)
